cardiac cell fate determination
Bos taurus, Gene Ontology annotations

The process involved in cardiac cell fate commitment. Once determination has taken place, a cell becomes committed to differentiate down a particular pathway regardless of its environment.

Identifier: GO:0060913
Parent terms: is a cell fate determination; part of cardiac cell fate commitment
Aspect: biological process
Evidence codes: IEA electronic annotation

Genes annotated directly (2):
- MESP1 (mesoderm posterior bHLH transcription factor 1): involved in, IEA
- SOX17 (SRY-box transcription factor 17): involved in, IEA
